Compound: Pyrogastrone
Species: Homo sapiens
Database: DSigDB
Evidence: text mining of abstracts

Genes named with it (28):
- ACKR5 (atypical chemokine receptor 5): PMID 20887928, 21914058, 23451115, 23451115, 23078780, 20839998
- ATP8A2 (ATPase phospholipid transporting 8A2): PMID 22461022, 23742824, 23247110, 21454249, 21536256, 23657251
- BTG3 (BTG anti-proliferation factor 3): PMID 22955477, 19836394, 24376466, 22993651, 24075882, 20438730
- CSF3 (colony stimulating factor 3): PMID 24994458, 22174319, 24419924, 22359539, 22584291
- GFAP (glial fibrillary acidic protein): PMID 23189143, 20869426, 19938175, 23065831, 20226782, 22703840
- GJA1 (gap junction protein alpha 1): PMID 20164188, 20164188, 24211490, 24211490, 25020793, 21813730
- GJA5 (gap junction protein alpha 5): PMID 22814746, 23407022, 21762687, 21606109, 24733048, 24733048
- GJD2 (gap junction protein delta 2): PMID 21218452, 21218452, 24480474, 21763755, 21763755, 24319410
- HSD11B2 (hydroxysteroid 11-beta dehydrogenase 2): PMID 21471376, 20410198, 20179635, 24569863, 20226838, 22932914
- IL10 (interleukin 10): PMID 22309607, 22174319, 22986514, 22359539, 24466200, 24466200
- IL13 (interleukin 13): PMID 22773690, 20935191, 20538332, 19582455, 23211822, 19931589
- IL6 (interleukin 6): PMID 24808634, 20887928, 24227893, 22643125, 23868942, 23831829
- INS (insulin): PMID 21909362, 23353053, 21646388, 22060140, 23613946, 24569863
- KIF22 (kinesin family member 22): PMID 22678292, 24012769, 23843229, 23843229, 22643125, 23321642
- KNG1 (kininogen 1): PMID 21654699, 24778172, 24467384, 21172909, 21762687, 19954757
- LEP (leptin): PMID 23831829, 23671875, 24419924, 22060140, 22584291
- NR3C1 (nuclear receptor subfamily 3 group C member 1): PMID 20129665, 22189291, 20179635, 20179635, 22932914
- NR3C2 (nuclear receptor subfamily 3 group C member 2): PMID 20129665, 20410198, 20179635, 20179635, 22932914
- OPTN (optineurin): PMID 23451115, 23831829, 24994458, 22889111, 24419924, 22986514
- P2RY2 (purinergic receptor P2Y2): PMID 22698690, 19891813, 24744896, 24671093, 20200324, 22267745
- PANX1 (pannexin 1): PMID 22301733, 23742824, 21536256, 23657251, 24860098, 20622111
- PANX2 (pannexin 2): PMID 22301733, 24590064, 21467198, 23196902, 24655807, 24839011
- PANX3 (pannexin 3): PMID 21467198, 24655807, 24828343, 24828343, 24839011
- PLCB4 (phospholipase C beta 4): PMID 24376466, 24376466, 20438730, 20438730, 20438730, 21447407
- SLC25A20 (solute carrier family 25 member 20): PMID 23747410, 24007825, 20130043, 23702310, 22411009, 22703840
- SLC6A3 (solute carrier family 6 member 3): PMID 23428796, 22986170, 21763755, 20851713, 23959730
- TNF (tumor necrosis factor): PMID 21381378, 24808634, 24994458, 22144112, 23128853, 22571867
- WDTC1 (WD and tetratricopeptide repeats 1): PMID 23485713, 22640172, 22661222, 23918924, 22941026, 24047499
